Gene set: GOBP_NEGATIVE_REGULATION_OF_NEURONAL_ACTION_POTENTIAL
Species: Mus musculus
Database: MSigDB 2026.2.Mm, GO biological process
Description: negative regulation of neuronal action potential
Exact source: GO:1904456

Members (5):
Npy2r, Kcnc4, Cntnap2, Gpr35, Pyy
